# Lsm2-8 complex

Organism: Saccharomyces cerevisiae S288C
Source: Gene Ontology annotations
Aspect: cellular component
Evidence codes: IBA biological aspect of ancestor

A heteroheptameric, nuclear protein complex composed of Lsm2, Lsm3, Lsm4, Lsm5, Lsm6, Lsm7, and Lsm8, or orthologs thereof, that selectively binds to snRNAs, in particular U6 or U6atac snRNAs, and also to unspliced transcripts localized within the nucleus.

Genes annotated directly (1):
- LSM5 (RNA-binding protein LSM5): part of, IBA

Identifier: GO:0120115
Parent terms: is a Sm-like protein family complex
